microRNA set: developmental process involved in reproduction (GO:0003006)
Species: Homo sapiens
Database: miEAA, GO Annotations indirect mature

microRNAs (23):
- hsa-miR-4644
- hsa-miR-184
- hsa-miR-335-5p
- hsa-miR-30b-5p
- hsa-miR-5192
- hsa-miR-766-5p
- hsa-miR-765
- hsa-miR-505-3p
- hsa-miR-185-5p
- hsa-miR-6894-5p
- hsa-miR-30c-5p
- hsa-miR-7154-3p
- hsa-miR-128-3p
- hsa-miR-4306
- hsa-miR-148b-3p
- hsa-miR-4693-3p
- hsa-miR-7847-3p
- hsa-miR-5580-5p
- hsa-miR-152-3p
- hsa-miR-3135b
- hsa-miR-130b-3p
- hsa-miR-1207-5p
- hsa-miR-130a-3p
